microRNA set: hemocyte differentiation (GO:0042386)
Species: Mus musculus
Database: miEAA, GO Annotations indirect mature

microRNAs (6):
mmu-miR-34a-5p, mmu-miR-34a-3p, mmu-miR-1929-5p, mmu-miR-1958, mmu-miR-26a-5p, mmu-miR-124-5p
